Organism: Mus musculus
Source: Gene Ontology annotations
Aspect: biological process
Evidence codes: IBA biological aspect of ancestor; IEA electronic annotation; IGI genetic interaction; IMP mutant phenotype; ISO sequence orthology; ISS sequence or structural similarity; TAS traceable author statement

Genes annotated directly (15):
- Arf6 (ARF GTPase 6): acts upstream of or within, IMP PMID:20080746
- Ccdc57 (coiled-coil domain containing 57): acts upstream of or within, IMP PMID:39592607
- Cyth1 (cytohesin 1): acts upstream of or within, IMP PMID:20080746
- Cyth3 (cytohesin 3): acts upstream of or within, IMP PMID:20080746
- Fbf1 (Fas binding factor 1): involved in, IEA; ISS; ISO
- Fermt1 (fermitin family member 1): involved in, ISS; IEA; ISO
- Frmd4a (FERM domain containing 4A): acts upstream of or within, IGI with Frmd4b PMID:20080746 | involved in, IEA
- Frmd4b (FERM domain containing 4B): acts upstream of or within, IGI with Frmd4a PMID:20080746 | involved in, IEA
- Gja1 (gap junction protein, alpha 1): involved in, TAS PMID:20299672
- Hes1 (hes family bHLH transcription factor 1): acts upstream of or within, IGI with Hes5 PMID:21300049; IGI with Hey1 PMID:21300049
- Hes5 (hes family bHLH transcription factor 5): acts upstream of or within, IGI with Hes1 PMID:21300049; IGI with Hey1 PMID:21300049
- Hey1 (hairy/enhancer-of-split related with YRPW motif 1): acts upstream of or within, IGI with Hes1 PMID:21300049; IGI with Hes5 PMID:21300049
- Pard3: involved in, ISS; ISO
- Sipa1l3 (signal-induced proliferation-associated 1 like 3): involved in, IMP PMID:26231217; IBA; IEA; ISO
- Vangl2: involved in, TAS PMID:20299672

Further genes annotated to more specific terms (21):
- Lama1 (laminin, alpha 1)
- Fat1 (FAT atypical cadherin 1)
- Sh3bp1 (SH3-domain binding protein 1)
- Ttc8 (tetratricopeptide repeat domain 8)
- Ptk7 (PTK7 protein tyrosine kinase 7)
- Tcf15 (transcription factor 15)
- Ophn1 (oligophrenin 1)
- Crb3 (crumbs family member 3)
- Nherf1 (NHERF family PDZ scaffold protein 1)
- Camsap3 (calmodulin regulated spectrin-associated protein family, member 3)
- Rhoa (ras homolog family member A)
- Spag6l (sperm associated antigen 6-like)
- Myo9a (myosin IXa)
- Foxf1 (forkhead box F1)
- Cdc42 (cell division cycle 42)
- Myo18a (myosin XVIIIA)
- Ift20 (intraflagellar transport 20)
- Syne4 (spectrin repeat containing, nuclear envelope family member 4)
- Golph3 (golgi phosphoprotein 3)
- Msn (moesin)
- Wnt5a (WNT family member 5A)

GO term: establishment of epithelial cell polarity
The specification and formation of anisotropic intracellular organization of an epithelial cell.
Identifier: GO:0090162
Parent terms: is a establishment of cell polarity
Child terms with annotated genes: establishment of epithelial cell apical/basal polarity (19); asymmetric Golgi ribbon formation (2)
